Organism: Homo sapiens
Source: GeneSigDB
Tissue: Leukemia
Study organism: Human
Platform: affy_U133A
Source paper: PMID 17287849, SuppTable1b1

Genes (24):
PDE10A, MICAL2, STATH, HMGB1P17, CENPQ, GNRH2, TBXA2R, NEFL, CDC14A, SLC10A1, ADCY8, APBB2, EXT1, AP001324.1, PROS1, LINC03050, OR3A2, NEURL1, GYPA, PDAP1, IL33, NR5A2, CCR4, CHST8

Signature: Leukemia_Pepper07_27genes
Supplementary Table 1B. Genes that were relatively over expressed in CD38- CLL cells.
